# COQ8B (coenzyme Q8B)

Organism: Homo sapiens
Source: KEA3, mentha library
Content: binding partners from mentha

Interacting proteins (32):
PMPCB, COQ9, COQ8B, ERAL1, COQ3, POLDIP2, CHCHD2, ATP5PD, SLC2A12, CD70, ATP5F1C, HSCB, TIMM44, STOML2, ATP5PB, APLNR, COQ8A, VIPR2, PITRM1, PMPCA, C5AR2, COQ7, GOLPH3, CD27, TIMM50,
P2RX4, C1QBP, ATP5PO, COQ6, COQ5, ATP5F1E, CLPB
